# mitochondrial tRNA 3'-end processing

Organism: Macaca mulatta
Source: Gene Ontology annotations
Aspect: biological process
Evidence codes: IBA biological aspect of ancestor; IEA electronic annotation

The process in which the 3' end of a pre-tRNA molecule is converted to that of a mature tRNA in the mitochondrion.

Genes annotated directly (4):
- ELAC2 (elaC ribonuclease Z 2): involved in, IBA; IEA
- HSD17B10 (hydroxysteroid 17-beta dehydrogenase 10): involved in, IEA
- TRMT10C (tRNA methyltransferase 10C, mitochondrial RNase P subunit): involved in, IEA
- TRNT1 (tRNA nucleotidyl transferase 1): involved in, IBA; IEA

Identifier: GO:1990180
Synonyms: tRNA 3' processing in mitochondria; tRNA 3' processing in mitochondrion; tRNA 3'-end processing in mitochondria
Parent terms: is a mitochondrial RNA 3'-end processing; is a tRNA 3'-end processing; is a mitochondrial tRNA processing
